autosomal semi-dominant severe lipodystrophic laminopathy
Homo sapiens, GenCC gene-disease validity submissions

Identifier: MONDO:0017230

Genes (1):
- LMNA (lamin A/C): supportive (semidominant, Orphanet) PMID:21346069
